ZNF35 (zinc finger protein 35)
Homo sapiens, ChEA3 tissue library, all tissues

Content: genes co-expressed with the factor in samples of this tissue

Co-expressed genes (300):
PLGRKT ABHD17AP1 ERO1A MTHFD1L ATP6V1E2 BOP1 SPATA7 ACY3 RTCB MTO1 ASIC4 SMIM2 BCL7B SLU7 KRT18P26 MAGEA12 TUBGCP3 ZNF707 NCAPH2 GABRA5 PREB GNGT2 OIP5 GPN2 FOXA3
SLC41A3 SYTL4 AC090505.5 RGR FAM184A FICD KRT18P3 KRT18P68 GDF2 CXADRP1 RP11-109P14.8 RP11-39E3.4 KRT18P38 AZIN2 RP11-379K17.5 SNAI2 HAUS6 FNDC11 KRT8P45 PFDN6 OTULINL RP11-927P21.9 GALNT14 PKMP2 HMGN2P6
FEN1P1 KRT18P14 RP1-179P9.3 MAN1A2 CBS KRT18P23 KRT18P35 TOMM34 KRT18P10 RP11-1110J8.1 GPT NRBF2P4 MAGEA1 RETSAT ZSCAN20 PUS7 LLNLR-285B5.1 HNRNPA1P19 FAM181A KCNS3 IPO7P2 AFG1L RP11-761B3.1 SLC2A3P1 CCT5P1
TMED3 RP11-195F19.29 AHCYP2 INSR UCN2 CMAHP PRND SLC29A2 PSMD8P1 KRT18P11 RP11-963H1.1 RIOX1 KRT17P1 KRT18P1 HSPD1P8 PRR35 C11orf71 CCDC22 EIF2S2P3 JADE2 DTNB ATG13 CTAGE14P PABPC1L2A NRBF2P3
HINT1P1 ZNF101 RP11-142L4.3 CEP72 ATE1OSP OR51Q1 GDAP1L1 ABHD17AP3 CTD-2290P7.1 ZNF416 AFG2B NRBF2P5 ZNF768 CTTNBP2NL EIF5P1 ZNF229 SCARB2 PPP1R26P4 PPARG RP11-728K20.1 APBB3 POGLUT2 RP11-689J19.1 DLX4 LY6K
RP11-567G24.1 NRBF2 RP11-114H24.4 HNRNPCP7 NUDT10 DTD2 PRTFDC1 HNRNPA1P18 LRRC14 RP11-9L18.2 HAUS6P3 TBCE RNF121 RBM19 RP11-92C4.4 STMN4 KCNIP3 ASB9 ROM1 ZPBP DEPTOR DDX18 ARL4AP1 PPIH RP3-406A7.1
EIF4A2P1 TMCO6 RP11-676M6.1 NAXD HMBS GALE STK33P1 DNAAF2 HINT1P2 CXXC1 KRT18P16 RP11-667F9.1 AC005042.2 SUCLG2P2 RP11-927P21.8 TAFAZZIN RBMXL1 RIOX2 RP4-764D2.1 GHSR UBBP3 TMEM187 TMEM169 XRCC6P5 RP11-478H16.1
RPS4XP19 SELENBP1 ABHD17AP4 KLHDC10 PLD2 RP11-1109M24.14 MRPL40 AC016734.2 SF3A3P1 CASP12 AURKAP1 LL0XNC01-116E7.1 ZNF479 TOMM20P4 COL26A1 AMPD2 HNRNPCP2 CHST8 AC003989.3 KCNK16 SLC46A1 NME2P1 P4HB RNF214 GNG7
GUCD1 RP11-475E11.2 ZNF292 TIMM21 KRCC1 RP11-9E13.4 TRAPPC2L GAPDHP55 KRT18P12 DNAAF5 NPM1P31 RP11-396M11.1 BRF2 RP11-156P1.2 AP1M2 FRS3 RP4-593M8.1 RWDD4P1 COX5BP1 PSMD3 WDR89 ST7 TUBG2 AC008694.2 GBA2
UOX SLC34A1 NXF2B RP11-532F6.2 IPO13 ORC1 CDNF PTMAP3 GOSR2 ANKS3 RSPH14 PIGCP1 HLA-U CHRNB2 CRX HMGB1P37 ZMYND8 MVK AC104651.2 AC243587.1 HMGN2P5 RPL12P19 ATP8A2P2 SMAGP HMGB1P24
POLG2 MAGEA8 RP11-265B8.5 VASH1 MYT1 CTH CDY4P CLMB METTL18 DSCC1 KLHL14 HMGN2P3 ENOPH1 TOP3BP1 RBM18 DYNC1I2P1 MGME1 EOLA2 AC138645.2 RAB39B CYB5R2 POMP G2E3 ZNF121 PUM3
RP5-877J2.1 ZDHHC4 RP4-814D15.1 NCOR1P1 ZNG1F ZNF124 KRT18 RP11-142L4.2 KRT18P36 HMGN4 RANP1 EEF1E1 GALM LHX2 AC026271.5 SOX15 HRAS FKBP3 RP4-738P11.3 TMEM248 RP11-322E11.6 SNRPE RGPD1 CTD-2562G15.2 PSMA6P1
